# Abnormality of the liver

Organism: Homo sapiens
Source: Enrichr library DisGeNET
Set type: genes associated with a disease
Resource: https://www.disgenet.org

Genes (24):
- PEX14 (peroxisomal biogenesis factor 14)
- PEX12 (peroxisomal biogenesis factor 12)
- ABCG5 (ATP binding cassette subfamily G member 5)
- PEX16 (peroxisomal biogenesis factor 16)
- SP110 (SP110 nuclear body protein)
- PEX26 (peroxisomal biogenesis factor 26)
- PEX10 (peroxisomal biogenesis factor 10)
- HPD (4-hydroxyphenylpyruvate dioxygenase)
- TF (transferrin)
- PEX5 (peroxisomal biogenesis factor 5)
- APOA1 (apolipoprotein A1)
- VHL (von Hippel-Lindau tumor suppressor)
- GLB1 (galactosidase beta 1)
- JAG1 (jagged canonical Notch ligand 1)
- ABCA1 (ATP binding cassette subfamily A member 1)
- PEX6 (peroxisomal biogenesis factor 6)
- ABCG8 (ATP binding cassette subfamily G member 8)
- PEX3 (peroxisomal biogenesis factor 3)
- PEX19 (peroxisomal biogenesis factor 19)
- SLC11A2 (solute carrier family 11 member 2)
- PEX13 (peroxisomal biogenesis factor 13)
- PEX1 (peroxisomal biogenesis factor 1)
- PEX2 (peroxisomal biogenesis factor 2)
- PEX11B (peroxisomal biogenesis factor 11 beta)
